# PPNDS tetrasodium

Organism: Homo sapiens
Source: Probes & Drugs

Targets (26):
- APEX1 (apurinic/apyrimidinic endodeoxyribonuclease 1): biochemical pActivity 5.75
- THRB (thyroid hormone receptor beta): biochemical pActivity 4.47
- TDP1 (tyrosyl-DNA phosphodiesterase 1): biochemical pActivity 6.15
- HSD17B10 (hydroxysteroid 17-beta dehydrogenase 10): biochemical pActivity 5.05
- BRCA1 (BRCA1 DNA repair associated): biochemical pActivity 4.3
- MEN1 (menin 1): biochemical pActivity 4.45
- ALDH1A1 (aldehyde dehydrogenase 1 family member A1): biochemical pActivity 4.65
- CYP2D6 (cytochrome P450 family 2 subfamily D member 6 (gene/pseudogene)): biochemical pActivity 4.7
- CYP3A4 (cytochrome P450 family 3 subfamily A member 4): biochemical pActivity 4.8
- NFO: biochemical pActivity 4.8
- KMT2A (lysine methyltransferase 2A): biochemical pActivity 4.45
- ALOX15 (arachidonate 15-lipoxygenase): biochemical pActivity 5.0
- MAPT (microtubule associated protein tau): biochemical pActivity 4.7
- ALOX12 (arachidonate 12-lipoxygenase, 12S type): biochemical pActivity 4.6
- PKM (pyruvate kinase M1/2): biochemical pActivity 4.9
- CHRM1 (cholinergic receptor muscarinic 1): biochemical pActivity 6.9
- THPO (thrombopoietin): biochemical pActivity 4.8
- CYP2C19 (cytochrome P450 family 2 subfamily C member 19): biochemical pActivity 4.9
- MAPK1 (mitogen-activated protein kinase 1): biochemical pActivity 4.65
- KDM4E (lysine demethylase 4E): biochemical pActivity 4.82
- POLB (DNA polymerase beta): biochemical pActivity 5.55
- FTL (ferritin light chain): biochemical pActivity 4.4
- IMPA1 (inositol monophosphatase 1): biochemical pActivity 4.9
- RECQL (RecQ like helicase): biochemical pActivity 4.68
- LEF: biochemical pActivity 4.5
- HPGD (15-hydroxyprostaglandin dehydrogenase): biochemical pActivity 4.88
